Organism: Homo sapiens
Source: MSigDB 2026.2.Hs, GO cellular component

Members (48):
- ADAM8 (ADAM metallopeptidase domain 8)
- ADRB1 (adrenoceptor beta 1)
- ADRB2 (adrenoceptor beta 2)
- APP (amyloid beta precursor protein)
- AVP (arginine vasopressin)
- BDNF (brain derived neurotrophic factor)
- CACNA2D1 (calcium voltage-gated channel auxiliary subunit alpha2delta 1)
- CADPS (calcium dependent secretion activator)
- CALCA (calcitonin related polypeptide alpha)
- CHGA (chromogranin A)
- CRHBP (corticotropin releasing hormone binding protein)
- DMXL2 (Dmx like 2)
- DVL1 (dishevelled segment polarity protein 1)
- ECRG4 (ECRG4 augurin precursor)
- FZD8 (frizzled class receptor 8)
- GHRL (ghrelin and obestatin prepropeptide)
- GNAI2 (G protein subunit alpha i2)
- HCRT (hypocretin neuropeptide precursor)
- IGF1 (insulin like growth factor 1)
- KIF1A (kinesin family member 1A)
- MYRIP (myosin VIIA and Rab interacting protein)
- NPFF (neuropeptide FF-amide peptide precursor)
- NPY (neuropeptide Y)
- OPRD1 (opioid receptor delta 1)
- OXT (oxytocin/neurophysin I prepropeptide)
- P2RX2 (purinergic receptor P2X 2)
- PDYN (prodynorphin)
- PENK (proenkephalin)
- PLCB2 (phospholipase C beta 2)
- RAP1A (RAP1A, member of RAS oncogene family)
- RAP1B (RAP1B, member of RAS oncogene family)
- SCG2 (secretogranin II)
- SLC6A5 (solute carrier family 6 member 5)
- SLC6A9 (solute carrier family 6 member 9)
- SOD1 (superoxide dismutase 1)
- SPX (spexin hormone)
- SST (somatostatin)
- SYT1 (synaptotagmin 1)
- SYT13 (synaptotagmin 13)
- SYT2 (synaptotagmin 2)
- SYT4 (synaptotagmin 4)
- SYT5 (synaptotagmin 5)
- SYT7 (synaptotagmin 7)
- SYT8 (synaptotagmin 8)
- SYT9 (synaptotagmin 9)
- TAC1 (tachykinin precursor 1)
- VPS13A (vacuolar protein sorting 13 homolog A)
- VPS13C (vacuolar protein sorting 13 homolog C)

Set: GOCC_DENSE_CORE_GRANULE
dense core granule
Exact source: GO:0031045
